# glycerolipid biosynthetic process

Organism: Homo sapiens
Source: Harmonizome dataset GO Biological Process Annotations 2015
Set type: biological process

The chemical reactions and pathways resulting in the formation of glycerolipids, any lipid with a glycerol backbone. (Gene Ontology, GO_0045017)

Genes (196):
ABHD5, ACACA, ACHE, ACLY, ACSL1, ACSL4, ACSL5, ACSL6, AGPAT1, AGPAT2, AGPAT3, AGPAT4, AGPAT5, AJUBA, ALOX15, ANG, APOA1, APOA2, ARF1, ARF3, ATM, CD81, CDIPT, CDS1, CDS2,
CEPT1, CHAT, CHKA, CHKB, CHPT1, CRLS1, CWH43, DGAT1, DGAT2, DPM1, DPM2, DPM3, ELOVL1, ELOVL2, ELOVL3, ELOVL4, ELOVL5, ELOVL6, ELOVL7, ETNK1, ETNK2, FABP5, FAR1, FASN, FGF2,
FIG4, GK, GNPAT, GPAM, GPAT2, GPAT3, GPAT4, GPCPD1, GPD1, GPD1L, HADHA, HADHB, HSD17B12, IMPA1, INPP4A, INPP4B, INPP5D, INPP5E, INPP5J, INPP5K, INPPL1, LCAT, LCLAT1, LPCAT1, LPCAT2,
LPCAT3, LPCAT4, LPGAT1, LPIN1, LPIN2, LPIN3, LPL, MBOAT1, MBOAT2, MBOAT7, MGLL, MOGAT1, MOGAT2, MOGAT3, MPPE1, MTM1, MTMR1, MTMR14, MTMR2, MTMR3, MTMR4, MTMR6, MTMR7, OCRL, PCYT1A,
PCYT1B, PCYT2, PEMT, PGAP2, PGAP3, PGS1, PHOSPHO1, PI4K2A, PI4K2B, PI4KA, PI4KB, PIGA, PIGB, PIGC, PIGF, PIGG, PIGH, PIGL, PIGO, PIGU, PIGV, PIGY, PIGZ, PIK3C2A, PIK3C2B,
PIK3C2G, PIK3C3, PIK3CA, PIK3CB, PIK3CD, PIK3CG, PIK3R1, PIK3R2, PIK3R3, PIK3R4, PIK3R5, PIK3R6, PIKFYVE, PIP4K2A, PIP4K2B, PIP5K1A, PIP5K1B, PIP5K1C, PISD, PITPNB, PLA2G10, PLA2G12A, PLA2G1B, PLA2G2A, PLA2G2D,
PLA2G2E, PLA2G2F, PLA2G3, PLA2G4A, PLA2G4C, PLA2G4D, PLA2G4E, PLA2G4F, PLA2G5, PLA2G6, PLAAT3, PLB1, PLBD1, PLCE1, PLCG2, PLD1, PLD2, PLD3, PLD4, PLD6, PLSCR1, PNPLA2, PNPLA3, PNPLA8, PTDSS1,
PTDSS2, PTEN, PTPMT1, PYURF, SACM1L, SELENOI, SH3YL1, SLC25A1, SLC27A1, SLC44A1, SLC44A2, SLC44A3, SLC44A4, SLC44A5, SYNJ1, SYNJ2, TAFAZZIN, TAMM41, TECR, TPTE2, VAC14

Link: http://amigo.geneontology.org/amigo/term/GO:0045017
